GO term: NADP+ binding
Species: Dictyostelium discoideum
Database: Gene Ontology annotations
Description: Binding to the oxidized form, NADP+, of nicotinamide-adenine dinucleotide phosphate, a coenzyme involved in many redox and biosynthetic reactions.
Identifier: GO:0070401
Synonyms: NADP (oxidized) binding; oxidized NADP binding; oxidized nicotinamide adenine dinucleotide phosphate binding
Parent terms: is a anion binding; is a NADP binding
Aspect: molecular function
Evidence codes: IEA electronic annotation

Genes annotated directly (1):
- argC (N-acetyl-gamma-glutamyl-phosphate reductase): enables, IEA
